# Pick body

Organism: Homo sapiens
Source: Enrichr library Jensen COMPARTMENTS
Set type: proteins located in a subcellular compartment
Resource: http://compartments.jensenlab.org/

Genes (60):
ADAMTS2, AP1M2, AP2M1, APOE, APP, ATP2B3, ATXN1, C9orf72, CA13, CD59, CHAT, CHGA, CHGB, CHMP2B, CLU, CSNK1D, DGKZ, DHDDS, DPYSL2, EDN3, ELANE, FIG4, FUS, GRN, GSK3A,
H1-5, HTT, LMOD1, LTF, MAPKAPK3, MAPT, MCM10, MDK, MSI1, NECTIN2, OPTN, PCSK1N, PLCB1, PRND, PSEN1, RD3, RPS27A, SCG2, SFPQ, SLC30A6, SNCA, SNCB, SST, SYNJ1, TARDBP,
UBA52, UBB, UBC, UBQLN2, UCHL1, VCP, WARS1, WWP2, YWHAQ, YWHAZ
